Organism: Homo sapiens
Source: Harmonizome dataset GO Biological Process Annotations 2015
Set type: biological process

Genes (8):
- TRAF4 (TNF receptor associated factor 4)
- TCF21 (transcription factor 21)
- HECA (HECA ribonucleoprotein granule regulator)
- PCSK5 (proprotein convertase subtilisin/kexin type 5)
- FOXF1 (forkhead box F1)
- BMP4 (bone morphogenetic protein 4)
- HOXA5 (homeobox A5)
- WNT7B (Wnt family member 7B)

Gene set: respiratory tube development
The process whose specific outcome is the progression of the respiratory tube over time, from its formation to the mature structure. The respiratory tube is assumed to mean any tube in the respiratory tract. (Gene Ontology, GO_0030323)
Link: http://amigo.geneontology.org/amigo/term/GO:0030323
